Gene list: EHHADH
Species: Homo sapiens
Database: Harmonizome dataset Pathway Commons Protein-Protein Interactions
Description: enoyl-CoA, hydratase/3-hydroxyacyl CoA dehydrogenase. The protein encoded by this gene is a bifunctional enzyme and is one of the four enzymes of the peroxisomal beta-oxidation pathway. The N-terminal region of the encoded protein contains enoyl-CoA hydratase activity while the C-terminal region contains 3-hydroxyacyl-CoA dehydrogenase activity. Defects in this gene are a cause of peroxisomal disorders such as Zellweger syndrome. Two transcript variants encoding different isoforms have been found for this gene. [provided by RefSeq, Oct 2009] (NCBI Entrez Gene Database, 1962)
Link: http://www.ncbi.nlm.nih.gov/gene/1962
Set type: interacting protein
Association: protein-protein associations from low-throughput or high-throughput protein-protein interaction data
Measurement: association by data aggregation

Genes (1053):
AHNAK, SNRPD2, CNOT4, PRKAR1B, CALD1, CAMSAP3, ADNP, SPC24, CNBP, BUD23, RSL1D1, CTBP1, PFDN2, H1-1, RBM19, HEXIM1, NCOR1, PPIL4, NOLC1, SND1, YTHDF1, RRM1, TRPM1, NCBP3, PLOD3,
DHX38, ACACB, IGF2BP3, ABCB1, PIN4, LARP4, KPNB1, PNO1, CSDE1, TUBA1C, KARS1, SACS, MED12L, SYNCRIP, PGD, PRP4K, TSN, EIF5B, RPS13, DPY30, H1-3, CAVIN3, HMGB2, LSM4, MRPS12,
KHDRBS1, CHTF18, FARP1, SEC11C, PEG10, TBC1D22B, RFC3, RPS17, NFATC2IP, EXOSC4, TFPI, LSG1, MSH6, LOX, ABT1, ALPK3, DDX24, EXOSC7, ZC2HC1A, RARS1, FIP1L1, AIFM2, HARS2, TTLL7, LUC7L3,
GABRR1, TEX2, TRMT2A, CCT2, FN1, RUVBL1, ZNF541, POLR3D, GTF2B, ZNF106, CSF1, NAIP, EIF3D, NOC2L, HNF4A, AURKA, ILF2, RUNX1, ISY1, NPTX2, CTTN, ASF1A, MAP1A, FUBP3, RPL29,
GTF2E1, DHX9, SMARCA5, TMEM109, MRPS18B, FAM120A, ZNF787, LRRC47, POP5, ARRB1, POLR3C, SNRPB2, OPHN1, SUPT5H, KHSRP, GTPBP1, PPP2R3B, CROCC, LARS1, SF3B3, QPCTL, RBFOX2, TNPO1, LRP1B, H1-2,
MAGEB10, AP4B1, HNRNPK, MPO, EIF3G, LSM1, SUCLG2, DARS2, LUZP1, RAD50, DIS3, OTUD6B, ZRANB2, NELFCD, TCP1, MRPS2, RPL5, TJP2, MAGI1, NOP56, OTUD4, H1-10, SAMD9L, CSTF3, HNRNPA2B1,
EIF4E, PES1, KIAA0319, CAT, C4A, RPS15A, UHRF1, CEP170, ST6GALNAC6, RPL23, TUBB6, TOP1, PNPLA6, HNRNPM, SHANK2, MOGS, SF3B1, LUC7L, CLSTN1, WDR5, UBE2S, RARS2, RXRB, MRPS27, GTF2E2,
LSM3, FASTKD2, MTHFD1, SPANXN4, DRAP1, PRR15, PPIP5K2, RPS26, GVINP1, IL16, PBXIP1, ECH1, ARHGEF2, HSDL2, LRRC59, SDF4, DECR1, CACNA1G, RPS29, SMC6, RIMS2, PTGR3, PSMA3, ACACA, ARFGAP1,
PSMD2, RPS18, SF3B4, RPRD2, TRIM28, GRB7, GSTK1, PNN, ANLN, CSNK2A2, MSH2, ATP6V1D, MCM4, NME1, RPS23, NOA1, RBMX, IMP3, CRAT, POLR2B, TOX4, HNRNPL, KALRN, SF1, ME2,
EIF4A1, TP53, LRPPRC, EBAG9, ASCC3, C1QBP, PTRH2, RPP30, LGALS1, CPT1A, SRSF2, UBD, DYNC1LI1, FBL, SQOR, SMARCC1, MARK2, ZBTB40, AJAP1, LIMS1, HNRNPH3, RPL7A, AGPS, RPS16, EXOSC1,
GFPT1, SNRPD1, CELF1, LSM2, MCM5, RPL35, PDHA2, BCLAF1, EIF2S2, ALKBH5, TRIM44, BRWD1, KCNAB2, SDHA, RPS27, SETX, STAU1, LIN7C, HRAS, STRAP, SLAIN2, FEN1, HADHB, DDX50, GTPBP10,
MYBBP1A, MED1, DYNLRB1, DNAH8, A1CF, TARDBP, QARS, MRPS14, SAFB2, RTCB, DIP2B, ASXL1, CWF19L1, RANBP2, TXN, SPATS2L, TBL2, CFAP91, NONO, RPL36A, EIF3E, MAP7D1, CLIP4, CDC26, DACT1,
DECR2, NME4, CELF2, CIRBP, GEMIN5, KMT2A, HSPA8, SPRR4, HNRNPR, MUC5AC, NOMO2, RPL27, DRG1, PCLO, POLD3, SRRT, POLR3A, RPN1, ACOT9, NME2, TMPO, FZD10, DDX56, CKAP5, PRR11,
RPL19, TRMT61B, AGK, LSM6, RBM39, RPS11, HK1, TRMT112, CAPRIN1, DHX15, FOSL2, TSLIG3B, HNRNPC, DHX16, TPP1, ESF1, FRMD6, MAST4, SYNE1, MPG, ETV6, NAV3, IARS1, CNP, ZNF703,
PSMC1, RPS10, AIMP2, KCTD12, SRSF4, NOP53, LBX2, RPL38, FMR1, SF3B2, HNRNPDL, RUNX2, NFIL3, MYC, HNRNPLL, EIF3A, PTCD3, TUBB3, SMYD4, GARIN6, CCT4, SRSF9, ABCA1, HDLBP, HIRA,
OBSCN, H4C6, ZC3HAV1, PEG3, COLGALT1, EXOSC9, PUS7, MUC3A, NPM1, HSPB1, SNRPA, TRAK1, RTCA, ERH, PEX5, SNRPD3, CCNG1, RPL26, G3BP2, LSM7, RTRAF, TENM2, ETV3, FUBP1, YTHDF2,
CMYA5, POLD2, FGFBP1, RBM22, S100A10, NUSAP1, EIF1AY, IGF2BP2, BICRA, SRP14, TYSND1, RPS7, TSG101, PUF60, RPL8, EIF4B, TAF2, ZFP91, CYREN, APEX1, RFX7, HSD17B4, SRPRA, CSNK2B, SRP19,
PATL1, NR4A1, GEMIN2, RNMT, DDX55, PPP1CA, FUS, RPS8, FAM117B, MRPL11, NUP98, NRDC, RPLP2, ELOF1, PDF, MAX, PSPC1, MTRF1, NPR1, LAD1, CHD3, IGF2BP1, H3-3A, FZR1, PUS7L,
PRKCI, BUB1, NOC4L, ASPH, KIF20B, KCNG3, FHOD1, LIG3, RRP12, PKM, PNKP, PRMT1, UBAP2L, ACTC1, HCFC2, KPNA2, SEPTIN9, RPS4Y1, PLEC, TERF1, DDX21, DDX54, ZC3H7B, DTYMK, TRA2B,
GAR1, KANSL2, POLD1, DDX3X, BRD10, MFHAS1, POLR2C, SH3RF1, CNOT8, RPA1, PDAP1, UPF1, SF3A3, TMPRSS11A, JUN, RPS9, POLG, EIF3F, CPSF1, C1orf35, C8orf33, THRAP3, TARS2, AIMP1, LYZ,
VCY, UBA52, MAP2, RPS24, NPC1L1, MGME1, AUH, RCC1, DKC1, EIF3B, BUD31, SERTAD1, RAG1, ALYREF, SART3, SUPV3L1, SCAF4, DHX58, EEF1E1, MCTP2, DDX46, HACL1, SOX15, EIF3M, SGPL1,
DARS1, SHE, MRPL14, POLR2I, PLA2G4A, H1-0, MAP3K5, HPSE, RRP1B, ABCA9, IMPDH2, POLR2D, POLR1C, PIP4K2A, GUF1, ACOT8, HKDC1, G3BP1, DHRS4, ERBIN, FRMPD4, LARP1, DDX47, TJP1, YAF2,
TDG, RBM14, HTATSF1, CNTN5, TAF15, SMURF2, CDV3, MAP3K1, MRM1, EP400, XYLT1, PRPF4, EXOSC5, TNFRSF18, SF3B5, ZC3H15, MRTFA, ZCCHC8, NELFB, NOL7, CSMD2, HMGB1, POLB, CCDC124, ITGAL,
DDX18, NMT1, HSPA1B, XRCC6, BPTF, TRMT61A, PEX10, EIF2AK2, IMMT, U2SURP, GTF2I, YWHAE, CTR9, P4HB, DIS3L2, MAPKAPK5, SRP9, RBM42, HNRNPAB, H2AZ1, MRGBP, MCM3, PRKDC, TRMT6, CCNB3,
ATXN2L, RPL27A, XKRX, DDX6, H1-4, CHAF1B, EMG1, CCT3, GNPAT, CWF19L2, DNAJC9, SPACA9, TSLIG2, MRPL48, ILF3, SLC25A10, TMEM214, RFC1, POLR2H, POLRMT, MRPS31, MRPL40, EIF4H, PML, U2AF2,
RFC4, NSRP1, ATP5PO, RBM12, CDC5L, DENND3, RPS28, PUS1, BAHCC1, NOB1, SRSF7, NPLOC4, LSM14A, EPB41L2, KIF12, RPL32, RFC2, ZC3H4, ABCF1, RAMAC, CCDC88C, API5, MAPKAPK3, DDX23, PHF20,
DPM1, CPSF6, CENPV, RBM3, CDK5RAP2, PITX2, RAB11FIP5, TPH1, SNRPE, PLOD1, PRRC2C, SERPINH1, TUBA4A, GPKOW, ATIC, SUPT16H, PRPF8, PEX13, DUS3L, DDX5, ACLY, AGPAT1, QKI, HNRNPH1, SIPA1L3,
DNAJC8, RABEPK, CYBA, SF3A1, ZZEF1, LSM14B, PEX12, TSLIG3A, LIN28B, MAP4K4, PREX2, SGO2, ATP5F1D, MRPS28, H1-5, PALD1, SART1, DDX42, SRSF11, TIAL1, PKP3, HMGN3, LDHB, HACD3, RECQL,
INSM1, ADD1, PECR, HNRNPA3, RBM27, PRPF6, NARS1, EPB41L1, SMARCAL1, EPB41L4A, HARS1, HNRNPUL2, INTS3, RPS4Y2, RBM10, CAVIN1, MAP4, DNAH1, MATN4, ZNF354B, PCBP2, SHMT2, MATR3, RPP38, CRYZ,
SYMPK, SRSF5, RPL37, PEX7, NOP14, MRPS23, KDM4D, MSL3, ATP5PB, EIF2S1, KLF10, CKAP4, MTREX, THUMPD1, PDLIM4, RPS6, GRWD1, MARCKS, EIF3K, DENND6B, CRYBG1, YBX1, POLR2A, PRG4, SRPRB,
NELFE, LDHA, AKAP8, ATAD3A, PRPF3, SREK1, GCC1, EFTUD2, PHF6, ARID4B, CLEC11A, YARS2, USP39, HNRNPUL1, NARS2, DBR1, DNAJB12, ABRA, EIF3L, MTHFD1L, CSTF1, MTDH, DDX1, DAZAP1, SERBP1,
PTCD1, POP4, MRPS35, MIDEAS, COBLL1, TMA7, RASAL3, EIF3C, POLR3E, PTBP1, RPS25, RPL17, PPP1R10, HYCC2, DUX3, XRCC1, PRPF19, RFC5, LCN12, RPL23A, RPL22, RPL24, TFAM, PLEKHH1, EWSR1,
NOP9, HSPA9, RBM15, YTHDF3, SUPT4H1, LGALS7B, ENO1, MAP1S, MIB1, CDC42, SUB1, PRRC2A, EIF4G1, ANAPC15, MCF2L2, ELAVL1, LONP2, SRSF3, GRSF1, ARID5B, FLNA, FAF2, RPS3A, CCT6A, SNX19,
TNR, UBTF, DEXI, RBM26, MPHOSPH10, ADD3, PATZ1, DAP3, RPL21, DDX17, ADAMTS20, ATP5F1C, POLR1A, AMMECR1L, NUDT21, SEPTIN7, SRSF6, CALCOCO2, CDC42EP1, DHRS2, IFI16, COL17A1, PADI2, TMEM131L, RALGAPA1,
SUCLG1, RPL3, SNRNP70, EPB41L5, EML4, BYSL, FXR1, POP1, ERP44, SLIRP, ZNF239, SLC1A3, HNRNPF, ZC3H18, C19orf53, MARS1, GAPDH, TIA1, RBFA, RPL26L1, U2AF1, DUSP15, RPS27L, TDRD5, NOPCHAP1,
PPARG, PRPF31, SF3A2, EPC1, MYO1D, SSB, ELFN1, NUFIP2, HMGB3, SNRNP200, RPS2, HEXIM2, RPS4X, BPIFC, PDS5B, ZNF586, SEPTIN2, NSUN2, KANK2, ZFHX3, EIF3I, IQGAP1, PABPN1, CCM2L, XRN2,
CNOT11, FOXC2, HNRNPA1, SPATA31H1, LUC7L2, CPSF3, TRIM29, PCBP1, TRIM25, NXF1, SDAD1, PEX14, UQCRFS1, POLR2E, SNRPC, TRRAP, HS2ST1, IPPK, ECI2, TSR1, TRABD2A, RPL31, WDFY3, NELFA, DIRAS2,
SBNO2, HSCB, FERMT3, SMU1, CBFB, DCXR, METTL1, PLK1, EXOSC6, CEP55, NOP16, CCT5, PPA2, PCBP3, ZNF740, ANKRD30B, MRPS18C, DDB2, SNRPF, PLOD2, PARP1, DDX39B, NCOR2, USP10, XRCC5,
MAP3K7, RAD51AP1, LONP1, HNRNPD, EIF2S3, EPRS1, CYP2U1, FGF12, POLDIP3, DHX37, ARG1, TRA2A, RPL30, MARCKSL1, CCDC28A, ATM, IL1B, PTBP3, CHCHD1, MRPS7, GTF3C4, HOXA10, PPIG, IFRD2, VRK1,
RPS14, TFB2M, EIF3H, CLPB, ERI1, AP2A1, RPS12, ZBTB18, NAT10, MRPS11, FOS, CCAR1, PABPC1, DDX51, DHX8, NAA38, FANCM, CPSF2, MYO18A, SNRPA1, CHERP, CCT7, CSTF2, GPR158, SSBP1,
SFPQ, TRAP1, UBA1, FASTKD1, NUCLEOLIN, MRPS9, SLC25A3, HOXB5, TUBB, MICU1, ACOX1, MRPS34, CPSF7, USP36, DDX3Y, POLR1G, DYNC1I1, H2AC4, USP48, HNRNPU, RPL39L, CCDC59, AHNAK2, WIPF1, PABPC4,
IK, ANXA2, RPS3, USP7, SRSF1, VARS2, PEX2, PSMD4, HNRNPA0, H2BC14, RNASEH1, SMTN, CALU, CAMK2G, CFAP410, YBX3, MSI2, HSD17B8, TNS2, GLIPR2, TMEM252, CTNND1, KLF3, TUFM, RPS21,
ACAD11, GSK3B, CFL1
